MYOG (part 1 of 3)
Homo sapiens, Harmonizome dataset ENCODE Transcription Factor Targets

myogenin (myogenic factor 4). Myogenin is a muscle-specific transcription factor that can induce myogenesis in a variety of cell types in tissue culture. It is a member of a large family of proteins related by sequence homology, the helix-loop-helix (HLH) proteins. It is essential for the development of functional skeletal muscle. [provided by RefSeq, Jul 2008] (NCBI Entrez Gene Database, 4656)

Link: http://www.ncbi.nlm.nih.gov/gene/4656
Set type: transcription factor
Association: target gene-transcription factor associations by binding of transcription factor near transcription start site of gene
Measurement: transcription factor DNA-binding by ChIP-seq

Genes (8792):
A4GALT, AAAS, AACS, AAGAB, AAK1, AAMDC, AANAT, AARD, AARS2, AASDH, AASDHPPT, AATF, ABCA2, ABCA3, ABCA5, ABCA8, ABCB10, ABCB4, ABCB6, ABCB8, ABCB9, ABCC1, ABCC10, ABCC4, ABCC5,
ABCC9, ABCD4, ABCE1, ABCF1, ABCF2, ABCF3, ABCG2, ABHD1, ABHD10, ABHD12, ABHD13, ABHD14A, ABHD14B, ABHD15, ABHD16A, ABHD16B, ABHD17B, ABHD17C, ABHD2, ABHD5, ABHD6, ABHD8, ABI1, ABI2, ABL2,
ABLIM2, ABLIM3, ABRACL, ABRAXAS1, ABRAXAS2, ABT1, ABTB1, ABTB2, ABTB3, ACAD10, ACAD11, ACAD9, ACADL, ACADS, ACADSB, ACADVL, ACAP2, ACAP3, ACAT1, ACAT2, ACBD3, ACBD4, ACBD5, ACBD6, ACD,
ACE, ACER2, ACER3, ACHE, ACIN1, ACKR3, ACKR5, ACLY, ACO1, ACO2, ACOT11, ACOT12, ACOT13, ACOT2, ACOT7, ACOT9, ACP2, ACP4, ACSF3, ACSL1, ACSL3, ACSL4, ACSS1, ACSS2, ACSS3,
ACTA1, ACTA2, ACTB, ACTC1, ACTG1, ACTL10, ACTL6A, ACTMAP, ACTN1, ACTN3, ACTN4, ACTR10, ACTR1A, ACTR1B, ACTR2, ACTR3, ACTR3B, ACTR5, ACTR8, ACTRT3, ACVR1B, ACVR2A, ACVR2B, ACYP2, ADAM10,
ADAM12, ADAM15, ADAM17, ADAM19, ADAM2, ADAM32, ADAM8, ADAM9, ADAMTS1, ADAMTS14, ADAMTS16, ADAMTS17, ADAMTS2, ADAMTS4, ADAMTS5, ADAMTS6, ADAMTS7, ADAMTS8, ADAMTSL2, ADAMTSL3, ADAMTSL5, ADAP1, ADARB1, ADAT2, ADAT3,
ADCK1, ADCK2, ADCK5, ADCY5, ADCY7, ADCY8, ADCY9, ADCYAP1R1, ADD1, ADD3, ADGRA2, ADGRA3, ADGRB2, ADGRE5, ADGRG1, ADGRG2, ADGRG3, ADGRG6, ADGRL1, ADGRL3, ADH5, ADI1, ADIPOR1, ADK, ADM2,
ADNP, ADNP2, ADO, ADORA2B, ADPGK, ADPRH, ADPRHL1, ADPRM, ADPRS, ADRA1B, ADRA1D, ADRA2A, ADRA2B, ADRB1, ADRB2, ADRM1, ADSL, ADSS1, ADSS2, AEBP2, AFAP1, AFAP1L1, AFAP1L2, AFDN, AFF1,
AFF4, AFG1L, AFG2A, AFG2B, AFG3L1P, AFG3L2, AFTPH, AGAP1, AGAP3, AGBL3, AGFG1, AGFG2, AGGF1, AGK, AGL, AGO1, AGO2, AGO3, AGO4, AGPAT1, AGPAT2, AGPAT3, AGPAT5, AGPS, AGRN,
AGTPBP1, AGTRAP, AHCTF1, AHCY, AHCYL1, AHDC1, AHI1, AHNAK, AHR, AHSA1, AHSA2P, AIF1L, AIG1, AIMP1, AIMP2, AIP, AIRE, AIRN, AJM1, AJUBA, AK1, AK3, AK4, AK5, AKAIN1,
AKAP1, AKAP10, AKAP11, AKAP12, AKAP13, AKAP5, AKAP8L, AKAP9, AKIP1, AKIRIN1, AKNA, AKNAD1, AKR1B1, AKR1B10, AKR7A2, AKT1, AKT2, AKTIP, ALAD, ALAS1, ALCAM, ALDH18A1, ALDH1A3, ALDH2, ALDH3A2,
ALDH3B1, ALDH3B2, ALDH4A1, ALDH6A1, ALDH7A1, ALDOA, ALG1, ALG10B, ALG11, ALG12, ALG2, ALG3, ALG5, ALG6, ALK, ALKAL2, ALKBH2, ALKBH3, ALKBH5, ALKBH7, ALMS1, ALOX5, ALPK3, ALPL, ALS2CL,
ALX1, ALYREF, AMACR, AMD1, AMD1P2, AMDHD1, AMDHD2, AMER1, AMFR, AMH, AMIGO1, AMIGO2, AMMECR1L, AMN1, AMOTL2, AMPD2, AMPD3, AMZ2, ANAPC10, ANAPC11, ANAPC13, ANAPC16, ANAPC2, ANAPC4, ANAPC5,
ANGPT1, ANGPTL2, ANGPTL4, ANGPTL6, ANKDD1B, ANKEF1, ANKH, ANKHD1, ANKIB1, ANKLE1, ANKLE2, ANKMY2, ANKRA2, ANKRD1, ANKRD10, ANKRD11, ANKRD12, ANKRD13A, ANKRD13B, ANKRD13C, ANKRD13D, ANKRD16, ANKRD2, ANKRD22, ANKRD23,
ANKRD27, ANKRD28, ANKRD33B, ANKRD34A, ANKRD34B, ANKRD37, ANKRD40, ANKRD44, ANKRD46, ANKRD49, ANKRD50, ANKRD52, ANKRD54, ANKRD6, ANKRD63, ANKRD9, ANKS1A, ANKS3, ANLN, ANO1, ANO10, ANO5, ANO7, ANO8, ANP32A,
ANP32B, ANTKMT, ANTXR1, ANTXR2, ANXA5, ANXA6, ANXA7, ANXA9, AP1AR, AP1B1, AP1G1, AP1M1, AP1S2, AP1S3, AP2A1, AP2A2, AP2B1, AP2M1, AP3B1, AP3D1, AP3M1, AP3S1, AP3S2, AP4B1, AP4M1,
AP4S1, AP5B1, AP5M1, AP5S1, AP5Z1, APBA1, APBA3, APBB1, APBB2, APBB3, APC, APEH, APEX1, API5, APLN, APLP2, APMAP, APOA1, APOA5, APOBEC2, APOC2, APOLD1, APOO, APP, APPBP2,
APPL1, APPL2, APRT, AQP11, AQP5, AQP6, AR, ARAP1, ARAP2, ARB2A, ARC, ARCN1, AREG, ARF1, ARF3, ARF4, ARF5, ARF6, ARFGAP1, ARFGAP2, ARFGEF1, ARFGEF2, ARFIP1, ARFIP2, ARGLU1,
ARHGAP10, ARHGAP12, ARHGAP17, ARHGAP18, ARHGAP20, ARHGAP21, ARHGAP23, ARHGAP24, ARHGAP26, ARHGAP28, ARHGAP33, ARHGAP35, ARHGAP39, ARHGAP42, ARHGAP44, ARHGAP45, ARHGDIA, ARHGDIB, ARHGDIG, ARHGEF1, ARHGEF10, ARHGEF10L, ARHGEF11, ARHGEF12, ARHGEF17,
ARHGEF2, ARHGEF25, ARHGEF28, ARHGEF3, ARHGEF37, ARHGEF39, ARHGEF4, ARHGEF40, ARID1A, ARID1B, ARID2, ARID3A, ARID4A, ARID5A, ARID5B, ARIH1, ARK2C, ARK2N, ARL1, ARL10, ARL14EP, ARL14EPL, ARL15, ARL16, ARL2,
ARL4A, ARL4C, ARL4D, ARL5A, ARL5B, ARL5C, ARL6, ARL6IP5, ARL6IP6, ARL8A, ARL8B, ARMC1, ARMC10, ARMC5, ARMC6, ARMC8, ARMC9, ARMCX1, ARMCX4, ARMCX6, ARMH3, ARNT, ARPC2, ARPC4, ARPC5L,
ARRB1, ARRB2, ARRDC1, ARRDC2, ARSA, ARSB, ARSJ, ART1, ART5, ARTN, ARV1, ARVCF, ASAH1, ASAP1, ASAP3, ASB1, ASB10, ASB15, ASB16, ASB2, ASB3, ASB5, ASB6, ASB7, ASCC1,
ASCC2, ASCC3, ASCL2, ASCL5, ASF1A, ASF1B, ASIC1, ASIC3, ASIC4, ASNS, ASNSD1, ASPDH, ASPG, ASPH, ASPHD1, ASPHD2, ASPM, ASPSCR1, ASRGL1, ASS1, ASTL, ASXL1, ASXL2, ASXL3, ATAD1,
ATAD2, ATAD2B, ATAD3A, ATAT1, ATE1, ATF1, ATF2, ATF3, ATF4, ATF5, ATF6, ATF6B, ATF7, ATF7IP, ATG10, ATG101, ATG12, ATG13, ATG16L1, ATG16L2, ATG3, ATG4B, ATG4C, ATG5, ATG7,
ATG9B, ATIC, ATL1, ATL2, ATL3, ATM, ATMIN, ATOH1, ATOH7, ATOH8, ATOSA, ATOX1, ATP10A, ATP10D, ATP11A, ATP11B, ATP11C, ATP13A1, ATP13A2, ATP13A3, ATP1A1, ATP1A2, ATP1B1, ATP1B2, ATP1B3,
ATP23, ATP2A1, ATP2A2, ATP2A3, ATP2B1, ATP2B3, ATP2C2, ATP5F1A, ATP5F1B, ATP5F1C, ATP5F1D, ATP5F1E, ATP5MC1, ATP5MC2, ATP5MC3, ATP5ME, ATP5MG, ATP5MJ, ATP5PB, ATP6AP1, ATP6AP2, ATP6V0A1, ATP6V0A2, ATP6V0B, ATP6V0D1,
ATP6V0E1, ATP6V0E2, ATP6V1A, ATP6V1B2, ATP6V1C1, ATP6V1D, ATP6V1E1, ATP6V1E2, ATP6V1F, ATP6V1G1, ATP6V1G2, ATP6V1H, ATP7A, ATP7B, ATP8A1, ATP8B1, ATP9B, ATPAF1, ATPAF2, ATPSCKMT, ATR, ATRAID, ATRN, ATRNL1, ATXN1,
ATXN10, ATXN2, ATXN2L, ATXN7, ATXN7L1, ATXN7L2, ATXN7L3, ATXN7L3B, AUH, AUP1, AURKA, AURKAIP1, AVEN, AVL9, AVPI1, AVPR1A, AXIN1, AXL, AZI2, AZIN1, B3GALNT1, B3GALNT2, B3GALT4, B3GALT6, B3GAT2,
B3GLCT, B3GNT1, B3GNT2, B3GNT7, B3GNT8, B3GNT9, B4GALNT1, B4GALNT2, B4GALNT4, B4GALT1, B4GALT2, B4GALT4, B4GALT5, B4GALT6, B4GALT7, B9D1, BAALC, BABAM2, BACC1, BACE1, BACH1, BACH2, BAG1, BAG2, BAG3,
BAG4, BAG5, BAHCC1, BAHD1, BAIAP2, BAIAP2L1, BAIAP2L2, BAK1, BAMBI, BANF1, BANP, BAP1, BARD1, BARHL1, BASP1, BAX, BAZ1A, BAZ1B, BAZ2A, BBC3, BBIP1, BBLN, BBOF1, BBS12, BBS2,
BBS5, BCAP29, BCAR1, BCAR3, BCAT1, BCAT2, BCCIP, BCL10, BCL11A, BCL2, BCL2L1, BCL2L11, BCL2L12, BCL2L13, BCL2L2, BCL6, BCL6B, BCL7A, BCL7C, BCL9L, BCOR, BCR, BDKRB2, BDP1, BEAN1,
BECN1, BEND3, BEND6, BEST2, BET1, BET1L, BEX1, BFAR, BFSP1, BFSP2, BGN, BHLHE23, BHLHE40, BHLHE41, BICC1, BICD1, BICDL1, BICRA, BID, BIK, BIN1, BIN2, BIN3, BIRC2, BIRC5,
BIRC6, BKGD, BLCAP, BLNK, BLOC1S1, BLOC1S3, BLOC1S5, BLOC1S6, BLTP1, BLVRB, BMF, BMI1, BMP2, BMP2K, BMP3, BMP6, BMP8A, BMP8B, BMPER, BMPR1A, BMPR2, BMS1, BNC2, BNIP2, BNIP3,
BNIP3L, BOC, BOD1L1, BOK, BOLA1, BOLA3, BOP1, BORA, BORCS5, BORCS6, BPHL, BPI, BPNT1, BPNT2, BPTF, BRAF, BRAP, BRCA2, BRD1, BRD10, BRD2, BRD3, BRD4, BRD7, BRD9,
BRF1, BRICD5, BRIX1, BRK1, BRMS1, BRMS1L, BRPF1, BRPF3, BRSK2, BRWD1, BSG, BST2, BTAF1, BTBD1, BTBD10, BTBD17, BTBD18, BTBD19, BTBD2, BTBD3, BTBD6, BTBD7, BTBD8, BTBD9, BTF3,
BTF3L4, BTG1, BTG2, BTG3, BTRC, BYSL, BZW2, C10orf105, C10orf88, C11orf24, C11orf58, C11orf68, C11orf71, C11orf86, C11orf91, C11orf96, C12orf42, C12orf56, C14orf119, C15orf40, C15orf61, C15orf62, C16orf54, C16orf90, C17orf100,
C17orf58, C17orf75, C18ORF21, C18orf54, C19orf25, C19orf47, C19orf67, C1D, C1GALT1, C1GALT1C1, C1orf159, C1orf174, C1orf198, C1orf21, C1orf35, C1orf74, C1QBP, C1QL1, C1QL3, C1QTNF3, C20orf173, C21orf91, C22orf23, C2CD2, C2CD2L,
C2CD3, C2CD4A, C2CD4C, C2CD4D, C2CD5, C2orf68, C2orf69, C2orf72, C2orf76, C3orf38, C3orf70, C3orf80, C4orf33, C4orf36, C4orf46, C5AR2, C5orf15, C5orf22, C5orf24, C5orf52, C6orf120, C6orf136, C6orf47, C6orf62, C6orf89,
C7orf25, C7orf57, C8orf33, C8orf58, C8orf76, C8orf82, C9orf40, C9orf43, C9orf72, C9orf78, C9orf85, CA13, CA2, CA5B, CA7, CA8, CAAP1, CAB39, CABLES1, CABLES2, CABP1, CACNA1A, CACNA1B, CACNA1H, CACNA1S,
CACNA2D1, CACNB1, CACNB2, CACNB3, CACNB4, CACNG1, CACNG2, CACNG3, CACNG6, CACTIN, CACUL1, CACYBP, CAD, CADM1, CADM4, CAGE1, CALCOCO1, CALD1, CALHM6, CALM1, CALM2, CALM3, CALML3, CALML4, CALR,
CALU, CALY, CAMK1, CAMK1D, CAMK1G, CAMK2A, CAMK2B, CAMK2D, CAMK2G, CAMK2N1, CAMK2N2, CAMK4, CAMKK1, CAMKK2, CAMKMT, CAMSAP1, CAMTA2, CAND1, CAND2, CANX, CAP1, CAP2, CAPN1, CAPN2, CAPN5,
CAPN7, CAPNS1, CAPRIN1, CAPZA1, CAPZA2, CAPZB, CARD10, CARD19, CARF, CARHSP1, CARM1, CARMIL1, CARNS1, CARS1, CASC3, CASD1, CASK, CASKIN1, CASKIN2, CASP2, CASP3, CASP9, CASQ1, CASQ2, CAST,
CASTOR2, CASZ1, CAT, CATSPER2, CATSPERD, CATSPERZ, CAV1, CAV2, CAV3, CAVIN1, CAVIN2, CAVIN3, CAVIN4, CBARP, CBFA2T3, CBLB, CBLL1, CBLN1, CBR1, CBR3, CBS, CBX2, CBX3, CBX4, CBX5,
CBX6, CBX7, CBX8, CBY1, CC2D1B, CCAR1, CCAR2, CCBE1, CCDC107, CCDC117, CCDC122, CCDC124, CCDC126, CCDC127, CCDC134, CCDC137, CCDC141, CCDC142, CCDC146, CCDC148, CCDC15, CCDC157, CCDC162P, CCDC166, CCDC181,
CCDC184, CCDC191, CCDC24, CCDC25, CCDC3, CCDC30, CCDC38, CCDC43, CCDC47, CCDC50, CCDC57, CCDC59, CCDC6, CCDC62, CCDC71, CCDC71L, CCDC77, CCDC8, CCDC85B, CCDC85C, CCDC87, CCDC88A, CCDC88B, CCDC88C, CCDC9,
CCDC91, CCDC92, CCDC9B, CCIN, CCL25, CCM2, CCN1, CCN2, CCN4, CCN5, CCNB1, CCNB2, CCNC, CCND1, CCND3, CCNDBP1, CCNE2, CCNG2, CCNH, CCNI, CCNJ, CCNJL, CCNL1, CCNL2, CCNO,
CCNQP1, CCNT1, CCNT2, CCNY, CCNYL1, CCPG1, CCR10, CCS, CCSAP, CCSER2, CCT4, CCT5, CCT6A, CCT7, CCT8, CD109, CD14, CD151, CD164, CD24, CD248, CD27, CD276, CD2AP, CD300A,
CD302, CD44, CD47, CD55, CD63, CD68, CD7, CD72, CD81, CD82, CD83, CD9, CDADC1, CDAN1, CDC123, CDC14A, CDC14B, CDC16, CDC23, CDC25A, CDC25B, CDC25C, CDC34, CDC37, CDC37L1,
CDC40, CDC42, CDC42BPA, CDC42BPB, CDC42BPG, CDC42EP1, CDC42EP3, CDC42EP4, CDC42SE1, CDC42SE2, CDC50A, CDC50B, CDC7, CDC73, CDCA2, CDCA4, CDCA5, CDCP2, CDH11, CDH13, CDH15, CDH2, CDH22, CDH24, CDIP1,
CDIPT, CDK10, CDK11B, CDK12, CDK13, CDK14, CDK16, CDK17, CDK18, CDK19, CDK2, CDK20, CDK2AP2, CDK4, CDK5, CDK5R1, CDK5R2, CDK5RAP1, CDK5RAP3, CDK6, CDK7, CDK8, CDK9, CDKL2, CDKL3,
CDKL5, CDKN1B, CDKN1C, CDKN2AIP, CDKN2C, CDKN3, CDNF, CDPF1, CDR2L, CDRT4, CDS1, CDS2, CDSN, CDT1, CDV3, CDX2, CEBPA, CEBPB, CEBPD, CEBPG, CEBPZ, CECR2, CELA1, CELA3B, CELF1,
CELF6, CELSR2, CEMIP2, CEND1, CENPB, CENPC, CENPI, CENPM, CENPN, CENPO, CENPP, CENPS, CENPT, CENPU, CENPW, CEP104, CEP120, CEP126, CEP131, CEP152, CEP250, CEP295, CEP350, CEP41, CEP57,
CEP57L1, CEP63, CEP68, CEP70, CEP72, CEP76, CEP78, CEP83, CEP85L, CEP95, CEPT1, CERCAM, CERK, CERKL, CERS1, CERS2, CERS3, CERS5, CERT1, CFAP184, CFAP20, CFAP210, CFAP298, CFAP299, CFAP418,
CFAP52, CFAP58, CFAP69, CFAP96, CFAP97D1, CFD, CFL1, CFL2, CGAS, CGGBP1, CGNL1, CGREF1, CGRRF1, CH25H, CHAC1, CHAD, CHAF1B, CHAMP1, CHCHD1, CHCHD10, CHCHD3, CHCHD4, CHCHD5, CHCHD6, CHCHD7,
CHD1, CHD1L, CHD3, CHD4, CHD6, CHD7, CHD9, CHEK1, CHERP, CHFR, CHGB, CHIC2, CHID1, CHKA, CHKB, CHLSN, CHMP2A, CHMP3, CHMP4B, CHMP5, CHMP6, CHMP7, CHN1, CHORDC1, CHPF,
CHPT1, CHRAC1, CHRD, CHRM3, CHRM4, CHRNA1, CHRNB1, CHRNB2, CHRND, CHRNG, CHST10, CHST11, CHST15, CHST2, CHST3, CHST7, CHSY1, CHSY3, CHTOP, CHUK, CIAO1, CIAO2A, CIAO3, CIAPIN1, CIART,
CIB1, CIDEA, CILK1, CILP2, CIMAP1B, CIMAP1C, CINP, CIP2A, CIPC, CIRBP, CIROZ, CISD1, CISD2, CISD3, CITED1, CITED2, CITED4, CIZ1, CKAP2, CKAP4, CKB, CKLF, CKM, CKS2, CLASRP,
CLBA1, CLCC1, CLCF1, CLCN2, CLCN3, CLCN4, CLCN6, CLCN7, CLCNKA, CLDN11, CLDN12, CLDN20, CLDN23, CLDN3, CLDN5, CLDN6, CLEC11A, CLEC2D, CLEC2L, CLGN, CLHC1, CLIC1, CLIC3, CLIC4, CLIC5,
CLINT1, CLIP1, CLIP3, CLK3, CLK4, CLMB, CLN6, CLN8, CLOCK, CLPB, CLPP, CLPSL2, CLPTM1L, CLTA, CLTB, CLTC, CLU, CLUH, CLYBL, CMAS, CMBL, CMC2, CMIP, CMPK1, CMPK2,
CMSS1, CMTM5, CMTM6, CMTM7, CMTR1, CMTR2, CNBD2, CNBP, CNIH1, CNIH2, CNIH3, CNKSR1, CNKSR3, CNN2, CNN3, CNNM2, CNNM3, CNNM4, CNOT10, CNOT11, CNOT12, CNOT2, CNOT6, CNOT6L, CNOT8,
CNPPD1, CNPY2, CNPY3, CNR1, CNST, CNTN1, CNTN2, CNTN5, CNTROB, COA4, COA5, COA6, COA7, COA8, COASY, COBL, COBLL1, COCH, COG2, COG3, COG5, COG6, COG7, COG8, COIL,
COL11A2, COL12A1, COL16A1, COL18A1, COL23A1, COL24A1, COL2A1, COL4A1, COL4A2, COL5A1, COL6A2, COL7A1, COLGALT1, COLGALT2, COMMD1, COMMD10, COMMD2, COMMD3, COMMD5, COMMD7, COMMD9, COMP, COMT, COMTD1, COP1,
COPB1, COPG1, COPG2, COPRS, COPS3, COPS4, COPS5, COPS6, COPS7A, COPS7B, COPS8, COPZ1, COQ10A, COQ10B, COQ2, COQ4, COQ5, COQ8A, COQ8B, COQ9, CORO1C, CORO2B, CORO6, CORO7, CORT,
COX11, COX14, COX15, COX16, COX17, COX18, COX19, COX20, COX4I1, COX5A, COX6A2, COX6C, COX7A1, COX7A2, COX7A2L, COX8BP, COXFA4, COXFA4L2, CPA1, CPAP, CPD, CPE, CPEB2, CPEB3, CPEB4,
CPED1, CPLANE1, CPLX2, CPLX3, CPM, CPNE2, CPNE3, CPNE5, CPNE8, CPOX, CPPED1, CPQ, CPSF1, CPSF2, CPSF3, CPSF6, CPSF7, CPT1A, CPT2, CPZ, CR1L, CRABP2, CRACDL, CRADD, CRAMP1,
CRAT, CRB3, CRBN, CRCT1, CREB1, CREB3, CREBBP, CREBL2, CREBZF, CREG2, CRELD1, CRELD2, CRH, CRIM1, CRIP1, CRIP2, CRK, CRKL, CRLF1, CRLF2, CRLS1, CRMP1, CRNKL1, CROCC, CRPPA,
CRTAP, CRTC1, CRTC2, CRTC3, CRY1, CRY2, CRYAB, CRYBA4, CRYBB1, CRYBG1, CRYL1, CRYM, CRYZ, CRYZL1, CS, CSDC2, CSDE1, CSE1L, CSF1, CSF2RA, CSGALNACT1, CSGALNACT2, CSK, CSNK1A1, CSNK1D,
CSNK1G2, CSNK1G3, CSNK2A1, CSPG5, CSPP1, CSRNP1, CSRNP2, CSRP1, CST3, CST6, CSTB, CSTF1, CSTF2, CTBP1, CTBP2, CTBS, CTCF, CTCFL, CTDP1, CTDSP1, CTDSP2, CTDSPL, CTDSPL2, CTF1, CTH,
CTHRC1, CTIF, CTNNA1, CTNNA3, CTNNAL1, CTNNB1, CTPS1, CTR9, CTRB1, CTSA, CTSB, CTSD, CTSZ, CTTN, CTU2, CTXN1, CTXN3, CUEDC1, CUL1, CUL2, CUL4A, CUL5, CUL7, CUTA, CUTC,
CUX1, CWC15, CWC25, CWC27, CWH43, CX3CL1, CXADR, CXCL1, CXCL12, CXCL14, CXCL17, CXXC1, CXXC5, CYB561, CYB5B, CYB5D1, CYB5D2, CYB5R1, CYB5R3, CYBA, CYC1, CYCS, CYFIP1, CYGB, CYLD,
CYP1B1, CYP20A1, CYP24A1, CYP26A1, CYP26C1, CYP2U1, CYP46A1, CYP51A1, CYP8B1, CYREN, CYRIA, CYRIB, CYSTM1, CYTH1, CYTH3, CZIB, DAAM1, DAAM2, DACT1, DACT2, DACT3, DAG1, DAGLA, DAGLB, DALRD3,
DAND5, DAP, DAP3, DAPK2, DAPK3, DAXX, DAZAP1, DAZAP2, DBF4, DBI, DBN1, DBNDD1, DBNDD2, DBNL, DBP, DBR1, DCAF1, DCAF10, DCAF13, DCAF5, DCAF6, DCAF8, DCAKD, DCBLD2, DCDC2C,
DCHS1, DCK, DCLK1, DCLRE1A, DCLRE1B, DCLRE1C, DCP1A, DCP1B, DCPH1, DCPS, DCTN1, DCTN2, DCTN5, DCTN6, DCUN1D2, DDAH1, DDAH2, DDB1, DDHD1, DDHD2, DDI2, DDIAS, DDIT3, DDIT4, DDIT4L,
DDN, DDOST, DDR1, DDRGK1, DDX10, DDX11, DDX17, DDX18, DDX19A, DDX20, DDX21, DDX23, DDX24, DDX27, DDX28, DDX31, DDX39B, DDX3X, DDX41, DDX42, DDX46, DDX5, DDX50, DDX51, DDX54,
DDX55, DDX56, DDX59, DDX6, DEAF1, DECR2, DEDD, DEDD2, DEF6, DEF8, DEGS1, DELE1, DENND10, DENND11, DENND1A, DENND1B, DENND2A, DENND2B, DENND3, DENND4A, DENND4B, DENND4C, DENND5A, DENND5B, DENND6A,
DENND6B, DENR, DEPDC1B, DEPP1, DEPTOR, DERL1, DES, DESI1, DET1, DEXI, DFFB, DGAT1, DGAT2, DGCR2, DGCR8, DGKA, DGKD, DGKE, DGKH, DGKZ, DGUOK, DHCR24, DHODH, DHPS, DHRS1,
DHRS11, DHRS13, DHRS3, DHRS7, DHRS7C, DHX16, DHX30, DHX32, DHX33, DHX34, DHX40, DHX57, DHX8, DHX9, DIABLO, DIAPH1, DICER1, DIDO1, DIMT1, DIP2A, DIP2B, DIP2C, DIPK1A, DIPK1B, DIPK2A,
DIRAS2, DIS3L, DIS3L2, DISP2, DIXDC1, DLAT, DLD, DLEU2, DLEU7, DLG1, DLG5, DLGAP2, DLGAP3, DLGAP4, DLK1, DLK2, DLL1, DLL4, DLST, DLX1, DLX3, DLX4, DMAC2L, DMAP1, DMP1,
DMPK, DMRT2, DMRT3, DMRTA1, DMTF1, DMWD, DMXL1, DMXL2, DNAAF1, DNAAF11, DNAAF2, DNAAF5, DNAAF9, DNAH10, DNAH2, DNAI1, DNAI7, DNAJA1, DNAJA2, DNAJB1, DNAJB11, DNAJB12, DNAJB14, DNAJB2, DNAJB4,
DNAJB5, DNAJB6, DNAJB9, DNAJC1, DNAJC10, DNAJC11, DNAJC13, DNAJC14, DNAJC15, DNAJC16, DNAJC17, DNAJC19, DNAJC2, DNAJC21, DNAJC24, DNAJC25, DNAJC27, DNAJC3, DNAJC4, DNAJC5, DNAJC7, DNAJC9, DNAL1, DNAL4, DNALI1,
DNASE1L3, DND1, DNER, DNLZ, DNM1L, DNM2, DNM3, DNMBP, DNMT3A, DNMT3B, DNMT3L, DNPEP, DNPH1, DNTTIP1, DNTTIP2, DOC2A, DOC2B, DOCK3, DOCK4, DOCK5, DOCK6, DOCK7, DOCK8, DOCK9, DOHH,
DOK1, DOK3, DOK6, DOK7, DOLK, DONSON, DOP1A, DOP1B, DORIP1, DOT1L, DPAGT1, DPCD, DPF3, DPH1, DPH2, DPH5, DPH6, DPH7, DPM1, DPP3, DPP9, DPY19L1, DPY19L3, DPY19L4, DPYS,
DPYSL2, DPYSL3, DPYSL4, DR1, DRAM1, DRAM2, DRAP1, DRAXIN, DRC10, DRC11, DRC12, DRC3, DRC8, DRC9, DRD4, DRG1, DRG2, DROSHA, DSCAM, DSCC1, DSCR8, DSE, DSG2, DSN1, DSP,
DST, DSTN, DSTYK, DTD1, DTD2, DTL, DTNA, DTWD1, DTWD2, DTX1, DTX4, DTYMK, DUOX1, DUOX2, DUOXA2, DUS1L, DUS2, DUS3L, DUS4L, DUSP1, DUSP10, DUSP11, DUSP12, DUSP13B, DUSP14,
DUSP18, DUSP2, DUSP22, DUSP23, DUSP28, DUSP3, DUSP4, DUSP5, DUSP6, DUSP7, DUSP8, DUSP9, DUT, DVL1, DVL2, DVL3, DYM, DYNC1H1, DYNC1I1, DYNC1LI1, DYNC1LI2, DYNC2I2, DYNLL1, DYNLRB1, DYNLT4,
DYRK1A, DYRK1B, DYRK2, DYRK3, DYSF, DZIP3, E2F1, E2F2, E2F3, E2F4, E2F5, E2F6, E2F8, E4F1, EAF1, EAPP, EARS2, EBAG9, EBF1, EBI3, EBPL, ECE1, ECE2, ECEL1, ECHDC1,
ECHDC3, ECI1, ECPAS, ECT2, ECT2L, EDA2R, EDC4, EDEM1, EDEM2, EDEM3, EDF1, EDIL3, EDRF1, EEA1, EED, EEF1A1, EEF1AKMT2, EEF1AKMT3, EEF1D, EEF2, EEF2K, EEF2KMT, EEFSEC, EEIG1, EEIG2,
EEPD1, EFCAB14, EFCAB8, EFCC1, EFEMP2, EFHC1, EFHD2, EFNA3, EFNA5, EFNB2, EFR3A, EGLN1, EGLN3, EGR1, EGR2, EGR4, EHBP1, EHBP1L1, EHD1, EHD2, EHD3, EHD4, EHMT1, EHMT2, EI24,
EID1, EID2, EIF1AD, EIF1AX, EIF1B, EIF2AK1, EIF2AK3, EIF2AK4, EIF2B1, EIF2B3, EIF2B4, EIF2B5, EIF2D, EIF2S1, EIF3A, EIF3B, EIF3C, EIF3D, EIF3E, EIF3G, EIF3H, EIF3I, EIF3J, EIF3K, EIF3L,
EIF4A1, EIF4A2, EIF4A3, EIF4B, EIF4E, EIF4E2, EIF4E3, EIF4EBP1, EIF4EBP2, EIF4ENIF1, EIF4G1, EIF4G2, EIF4G3, EIF4H, EIF5, EIF5A, EIF5A2, EIF5B, EIPR1, ELAC1, ELAC2, ELANE, ELAVL1, ELF1, ELFN1,
ELFN2, ELK4, ELL, ELL2, ELMO2, ELMOD2, ELOA, ELOVL1, ELOVL4, ELOVL5, ELOVL6, ELOVL7, ELP1, ELP2, EMC1, EMC10, EMC2, EMC3, EMC6, EMC7, EMC8, EMC9, EME2, EMID1, EMILIN3,
EML1, EML3, EML5, EML6, EMP1, EMP2, EMP3, EN1, ENAH, ENC1, ENDOD1, ENDOG, ENDOV, ENGASE, ENHO, ENKUR, ENO1, ENO3, ENO4, ENOPH1, ENOX1, ENPP4, ENPP5, ENTPD4, ENTPD5,
ENTPD6, ENTR1, ENTREP1, ENTREP2, ENTREP3, ENY2, EOGT, EP300, EP400, EPB41L1, EPB41L2, EPB41L3, EPB41L4A, EPB41L4B, EPB41L5, EPC2, EPCAM, EPCIP, EPG5, EPHA10, EPHA2, EPHA7, EPHA8, EPHB1, EPHB2,
EPHB3, EPHB6, EPM2AIP1, EPN1, EPN2, EPOP, EPOR, EPPK1, EPRS1, EPS15, EPS15L1, EPS8L2, ERAL1, ERAP1, ERBB2, ERBB3, ERBIN, ERC1, ERCC1, ERCC2, ERCC4, ERCC5, ERCC6L2, ERF, ERFE,
ERG28, ERGIC1, ERGIC2, ERGIC3, ERH, ERI1, ERI3, ERICH1, ERICH6, ERLEC1, ERLIN1, ERLIN2, ERLN, ERMP1, ERN1, ERO1A, ERP29, ERP44, ERRFI1, ESCO1, ESF1, ESPL1, ESPN, ESPNL, ESRP2,
ESRRA, ESYT1, ESYT2, ETAA1, ETF1, ETFA, ETFB, ETFBKMT, ETFDH, ETFRF1, ETNK1, ETS1, ETS2, ETV3, ETV4, ETV5, ETV6, EVA1B, EVA1C, EVC, EVC2, EVI5L, EVL, EWSR1, EXD2,
EXO5, EXOC2, EXOC3, EXOC3L1, EXOC3L4, EXOC4, EXOC5, EXOC6, EXOC6B, EXOC8, EXOSC1, EXOSC10, EXOSC3, EXOSC4, EXOSC6, EXOSC7, EXOSC8, EXOSC9, EXT1, EXT2, EYA1, EYA3, EYA4, EZH1, EZH2,
EZR, F10, F2, F2R, F2RL1, F2RL3, F5, F8A1, FA2H, FAAH, FAAP100, FABP3, FABP5, FADD, FADS1, FADS2, FADS3, FAF1, FAHD1, FAHD2A, FAIM, FAM110A, FAM110B, FAM114A1, FAM114A2,
FAM117A, FAM117B, FAM120A, FAM120AOS, FAM120C, FAM131A, FAM131C, FAM133B, FAM13B, FAM13C, FAM162A, FAM163A, FAM163B, FAM167B, FAM168B, FAM171A1, FAM171A2, FAM171B, FAM174A, FAM174C, FAM178B, FAM181B, FAM185A, FAM187B, FAM193A,
FAM193B, FAM204A, FAM20A, FAM20B, FAM20C, FAM216A, FAM219A, FAM219B, FAM220A, FAM221A, FAM222A, FAM222B, FAM227A, FAM228A, FAM234B, FAM241A, FAM241B, FAM3C, FAM43A, FAM43B, FAM53A, FAM53B, FAM53C, FAM76A, FAM76B,
FAM78A, FAM89B, FAM8A1, FAM91A1, FANCC, FANCD2, FANCF, FANCI, FANCM, FANK1, FAR1, FARP1, FARP2, FARS2, FARSA, FARSB, FASN, FASTK, FASTKD4, FASTKD5, FAT1, FAT4, FAU, FAXC, FBH1,
FBL, FBLIM1, FBLL1, FBLN1, FBLN5, FBLN7, FBN1, FBN2, FBP2, FBRSL1, FBXL13, FBXL14, FBXL15, FBXL16, FBXL17, FBXL18, FBXL19, FBXL2, FBXL20, FBXL22, FBXL3, FBXL5, FBXL6, FBXL7, FBXL8,
FBXL9P, FBXO10, FBXO11, FBXO17, FBXO21, FBXO22, FBXO25, FBXO27, FBXO28, FBXO30, FBXO31, FBXO32, FBXO33, FBXO34, FBXO36, FBXO4, FBXO42, FBXO45, FBXO46, FBXO6, FBXO7, FBXO9, FBXW11, FBXW4, FBXW7,
FBXW8, FBXW9, FCGRT, FCHO2, FCHSD2, FDFT1, FDPS, FDX1, FDX2, FECH, FEM1A, FEM1B, FEM1C, FERMT1, FERMT2, FERRY3, FEZ2, FFAR4, FGD4, FGD6, FGF11, FGF18, FGF19, FGF21, FGF22,
FGF3, FGF4, FGF5, FGF9, FGFBP3, FGFR1, FGFR1OP2, FGFR2, FGFR3, FGFR4, FGGY, FHDC1, FHIP1B, FHIP2A, FHL1, FHL2, FHL3, FHOD1, FHOD3, FICD, FIG4, FIGN, FIGNL1, FILIP1, FIP1L1,
FIRRM, FITM1, FITM2, FIZ1, FJX1, FKBP10, FKBP11, FKBP1A, FKBP2, FKBP3, FKBP4, FKBP5, FKBP9, FKBPL, FKTN, FLCN, FLII, FLNB, FLNC, FLOT1, FLOT2, FLRT2, FLT1, FLT3, FLT3LG,
FLVCR1, FLYWCH1, FMC1, FMN1, FMNL2, FMNL3, FN3K, FN3KRP, FNDC10, FNDC3A, FNDC3B, FNDC5, FNIP1, FNTA, FNTB, FOCAD, FOS, FOSL1, FOSL2, FOXB2, FOXC1, FOXC2, FOXD1, FOXD2, FOXD3,
FOXE3, FOXF2, FOXH1, FOXJ1, FOXJ3, FOXK1, FOXL2, FOXM1, FOXN2, FOXO1, FOXO3, FOXO6, FOXP4, FOXQ1, FOXRED2, FOXS1, FPGS, FPGT, FRA10AC1, FRAS1, FRAT2, FRMD5, FRMD6, FRMPD1, FRS2,
FRS3, FRZB, FSAF1, FSCN1, FSCN2, FSD1, FSD2, FST, FSTL4, FTH1, FTL, FTO, FUBP1, FUBP3, FUNDC2, FUOM, FUS, FUT1, FUT2BP, FUT4, FUT8, FUT9, FUZ, FXN, FXR1,
FXR2, FYN, FYRD1, FYTTD1, FZD1, FZD2, FZD3, FZD4, FZD5, FZD6, FZD7, FZD8, FZD9, FZR1, G0S2, G2E3, G3BP1, G3BP2, GAA, GAB1, GAB2, GABARAPL2, GABPB1, GABPB2, GABRB2,
GABRD, GAD2, GADD45A, GADD45B, GADD45G, GADD45GIP1, GAK, GAL, GALC, GALE, GALK1, GALNS, GALNT1, GALNT10, GALNT11, GALNT16, GALNT18, GALNT2, GALNT4, GALNT6, GALNT9, GALR1, GALR3, GALT, GAMT,
GAN, GAPDH, GAPVD1, GAR1, GAREM1, GARIN2, GARIN5A, GARS1, GAS1, GAS2, GAS2L1, GATA2, GATA3, GATAD1, GATAD2A, GATC, GATD1, GATM, GBE1, GBX1, GBX2, GCA, GCAT, GCC1, GCDH,
GCH1, GCLC, GCLM, GCN1, GCNT4, GCNT7, GCSH, GDA, GDE1, GDF1, GDF10, GDF11, GDF15, GDI1, GDNF, GDPD1, GDPD5, GDPGP1, GEM, GEMIN2, GEMIN4, GEMIN5, GEMIN7, GEN1, GET1,
GET3, GET4, GFER, GFI1, GFOD1, GFOD2, GFPT1, GFRA1, GFRA3, GFRA4, GGA1, GGA2, GGA3, GGACT, GGCT, GGCX, GGNBP2, GGT5, GGT7, GGTA1P, GHITM, GHR, GHRL, GHSR, GID4,
GIGYF2, GIN1, GINS1, GINS3, GIPC3, GIT1, GIT2, GJA3, GJA4, GJB2, GJD3, GJD4, GK5, GKAP1, GLB1, GLE1, GLG1, GLI3, GLIPR2, GLIS2, GLIS3, GLO1, GLOD4, GLP1R, GLP2R,
GLRA1, GLRB, GLRX, GLRX2, GLRX3, GLRX5, GLS, GLS2, GLT8D1, GLT8D2, GLTP, GLTPD2, GLUD1, GLUL, GLYCTK, GLYR1, GM2A, GMCL1, GMDS, GMEB2, GMFB, GMIP, GMPPB, GMPR, GMPS,
GNA11, GNA12, GNA13, GNAI1, GNAI2, GNAI3, GNAO1, GNAQ, GNAS-AS1, GNAZ, GNB1, GNB1L, GNB2, GNB3, GNB4, GNB5, GNE, GNG10, GNG12, GNG4, GNG5, GNL1, GNL2, GNL3, GNMT,
GNPAT, GNPDA1, GNPNAT1, GNPTAB, GNS, GOLGA1, GOLGA3, GOLGA4, GOLGA5, GOLGA7, GOLIM4, GOLM2, GOLPH3, GON7, GOPC, GORASP1, GORASP2, GOT1, GOT2, GP1BB, GP5, GPAA1, GPAM, GPATCH11, GPATCH2L
